Set: Encephalopathy
Species: Homo sapiens
Database: Harmonizome dataset DisGeNET Gene-Disease Associations
Link: https://www.disgenet.org/browser/0/1/0/C0751267
Set type: disease
Association: gene-disease associations curated from genetic association studies
Measurement: genetic association by data aggregation from genome-wide association and other genetic association studies

Genes (53):
TICAM1, MFF, CASP3, CYP3A5, GABRR2, ADD3, TBCD, BSCL2, CCK, YARS2, ST8SIA1, RNASE6, EGLN1, PRKCD, CD3D, MTOR, BCS1L, ADCYAP1, TRAPPC12, ADRA1B, MECP2, TIMP3, FOS, TRAF3, TBCE,
NAXE, P2RX1, BCHE, ABCB1, NDUFS4, LIPT2, NDUFS3, BCL2L1, UNC93B1, NFE2L2, COX10, CRISPLD2, PLAT, ALOX5AP, PTGES3, SDHA, DNM1L, TGM1, ECHS1, DYM, TACO1, LAT, PON1, SRSF5, NQO1,
COX15, SLC12A5, SURF1
